abnormality of the retinal vasculature
Homo sapiens, Harmonizome dataset HPO Gene-Disease Associations

An arterial or venous retinal vascular anomaly. (Human Phenotype Ontology, HP_0008046)

Link: http://compbio.charite.de/hpoweb/showterm?id=HP:0008046
Set type: phenotype
Association: gene-phenotype associations by mapping disease genes to disease phenotypes
Measurement: association by data aggregation

Genes (113):
- AIPL1 (AIP like 1 HSP90 co-chaperone)
- LRAT (lecithin retinol acyltransferase)
- CDHR1 (cadherin related family member 1)
- EYS (EGF-like photoreceptor maintenance factor)
- LPAR6 (lysophosphatidic acid receptor 6)
- LIPH (lipase H)
- SDHC (succinate dehydrogenase complex subunit C)
- IMPG2 (interphotoreceptor matrix proteoglycan 2)
- SPATA7 (spermatogenesis associated 7)
- PDE6A (phosphodiesterase 6A)
- PCARE (photoreceptor cilium actin regulator)
- ROM1 (retinal outer segment membrane protein 1)
- NR2E3 (nuclear receptor subfamily 2 group E member 3)
- PDE6G (phosphodiesterase 6G)
- LRP5 (LDL receptor related protein 5)
- DUX4 (double homeobox 4)
- NF2 (NF2, moesin-ezrin-radixin like (MERLIN) tumor suppressor)
- BEST1 (bestrophin 1)
- PRPF31 (pre-mRNA processing factor 31)
- USH2A (usherin)
- COL4A1 (collagen type IV alpha 1 chain)
- GTF2IRD1 (GTF2I repeat domain containing 1)
- ETHE1 (ETHE1 persulfide dioxygenase)
- RDH12 (retinol dehydrogenase 12)
- ZNF513 (zinc finger protein 513)
- CLRN1 (clarin 1)
- TINF2 (TERF1 interacting nuclear factor 2)
- TULP1 (TUB like protein 1)
- SLC7A14 (solute carrier family 7 member 14)
- CNGA1 (cyclic nucleotide gated channel subunit alpha 1)
- RP1 (RP1 axonemal microtubule associated)
- PRPH2 (peripherin 2)
- KRT74 (keratin 74)
- AKT1 (AKT serine/threonine kinase 1)
- ARL2BP (ARF like GTPase 2 binding protein)
- TOPORS (TOP1 binding arginine/serine rich protein, E3 ubiquitin ligase)
- CLIP2 (CAP-Gly domain containing linker protein 2)
- SAG (S-antigen visual arrestin)
- PIK3CA (phosphatidylinositol-4,5-bisphosphate 3-kinase catalytic subunit alpha)
- KLHL7 (kelch like family member 7)
- ELN (elastin)
- CNGB1 (cyclic nucleotide gated channel subunit beta 1)
- GCDH (glutaryl-CoA dehydrogenase)
- OFD1 (OFD1 centriole and centriolar satellite protein)
- KLLN (killin, p53 regulated DNA replication inhibitor)
- RPE65 (retinoid isomerohydrolase RPE65)
- IDH3B (isocitrate dehydrogenase (NAD(+)) 3 non-catalytic subunit beta)
- DNM2 (dynamin 2)
- NRL (neural retina leucine zipper)
- RPGRIP1 (RPGR interacting protein 1)
- CRX (cone-rod homeobox)
- LIMK1 (LIM domain kinase 1)
- VHL (von Hippel-Lindau tumor suppressor)
- SEMA4A (semaphorin 4A)
- ARL6 (ARF like GTPase 6)
- RP9 (RP9 pre-mRNA splicing factor)
- SNRNP200 (small nuclear ribonucleoprotein U5 subunit 200)
- NOTCH3 (notch receptor 3)
- CAPN5 (calpain 5)
- PTEN (phosphatase and tensin homolog)
- NEK2 (NIMA related kinase 2)
- RPGR (retinitis pigmentosa GTPase regulator)
- PRCD (photoreceptor disc component)
- PRPF4 (pre-mRNA splicing tri-snRNP complex factor PRPF4)
- SMAD4 (SMAD family member 4)
- IMPDH1 (inosine monophosphate dehydrogenase 1)
- RFC2 (replication factor C subunit 2)
- ENG (endoglin)
- NMNAT1 (nicotinamide nucleotide adenylyltransferase 1)
- TBL2 (transducin beta like 2)
- FSCN2 (fascin actin-bundling protein 2, retinal)
- TUB (TUB bipartite transcription factor)
- TTC8 (tetratricopeptide repeat domain 8)
- BAZ1B (bromodomain adjacent to zinc finger domain 1B)
- FRG1 (FSHD region gene 1)
- MAK (male germ cell associated kinase)
- SMCHD1 (structural maintenance of chromosomes flexible hinge domain containing 1)
- GDF2 (growth differentiation factor 2)
- NDP (norrin cystine knot growth factor NDP)
- RP2 (RP2 activator of ARL3 GTPase)
- SDHD (succinate dehydrogenase complex subunit D)
- CFAP418 (cilia and flagella associated protein 418)
- ABCA4 (ATP binding cassette subfamily A member 4)
- RGR (retinal G protein coupled receptor)
- KRIT1 (KRIT1 ankyrin repeat containing)
- CA4 (carbonic anhydrase 4)
- PROM1 (prominin 1)
- IKBKG (inhibitor of nuclear factor kappa B kinase regulatory subunit gamma)
- CERKL (CERK like autophagy regulator)
- PRPF3 (pre-mRNA processing factor 3)
- KIZ (kizuna centrosomal protein)
- DHDDS (dehydrodolichyl diphosphate synthase subunit)
- PRPF6 (pre-mRNA processing factor 6)
- MERTK (MER proto-oncogene, tyrosine kinase)
- PDE6B (phosphodiesterase 6B)
- CTC1 (CST telomere replication complex component 1)
- TREX1 (three prime repair exonuclease 1)
- FZD4 (frizzled class receptor 4)
- GTF2I (general transcription factor IIi)
- SDHB (succinate dehydrogenase complex iron sulfur subunit B)
- ABCC6 (ATP binding cassette subfamily C member 6)
- PRPF8 (pre-mRNA processing factor 8)
- RBP3 (retinol binding protein 3)
- GUCA1B (guanylate cyclase activator 1B)
- FAM161A (FAM161 centrosomal protein A)
- RLBP1 (retinaldehyde binding protein 1)
- GNAQ (G protein subunit alpha q)
- RHO (rhodopsin)
- MYD88 (MYD88 innate immune signal transduction adaptor)
- KRT71 (keratin 71)
- ACVRL1 (activin A receptor like type 1)
- CRB1 (crumbs cell polarity complex component 1)
- CLCNKB (chloride voltage-gated channel Kb)
